Organism: Bos taurus
Source: Gene Ontology annotations
Aspect: biological process
Evidence codes: IEA electronic annotation

Genes annotated directly (1):
- DLX2 (distal-less homeobox 2): involved in, IEA

GO term: negative regulation of photoreceptor cell differentiation
Any process that stops, prevents, or reduces the frequency, rate or extent of photoreceptor cell differentiation. An example of this process is found in Drosophila melanogaster.
Identifier: GO:0046533
Synonyms: down regulation of photoreceptor cell differentiation; down regulation of photoreceptor differentiation; down-regulation of photoreceptor cell differentiation; down-regulation of photoreceptor differentiation; downregulation of photoreceptor cell differentiation; downregulation of photoreceptor differentiation
Parent terms: is a negative regulation of neuron differentiation; is a regulation of photoreceptor cell differentiation; is a negative regulation of multicellular organismal process
Regulates: negatively regulates photoreceptor cell differentiation
